dendrite self-avoidance
Drosophila melanogaster, Gene Ontology annotations

The process in which dendrites recognize and avoid contact with sister dendrites from the same cell.

Identifier: GO:0070593
Synonyms: dendrite repulsion
Parent terms: is a neuron recognition
Aspect: biological process
Evidence codes: IBA biological aspect of ancestor; IDA direct assay; IGI genetic interaction; IMP mutant phenotype

Genes annotated directly (10):
- Dscam1 (Down syndrome cell adhesion molecule 1): involved in, IDA PMID:17482551; IMP PMID:17851526; IMP PMID:19794492
- esn (espinas): involved in, IMP PMID:21937715
- fry (furry): involved in, IGI with stan PMID:21937715
- PlexB (Plexin B): involved in, IMP PMID:26853303
- Rho1 (Rho1): involved in, IGI with stan PMID:21937715
- Sema2b (Semaphorin 2b): involved in, IMP PMID:26853303
- stan (starry night): involved in, IMP PMID:21937715
- trc (tricornered): involved in, IGI with stan PMID:21937715
- tutl (turtle): involved in, IMP PMID:19783736; IBA
- Vang (Van Gogh): involved in, IMP PMID:21937715

Genes annotated directly: involved in, IBA (10):
otk2, Cont, Dscam3, Dscam4, otk, bdl, Dscam2, Bsg, ImpL2, Fas2
